PFOCR Pathway Figure Associations 2024
Organism: Homo sapiens
Source: Harmonizome
Sets of genes/proteins extracted from pathway figures in research publications using optical character recognition, updated for 2024

## PMC10911275__F4
FlyBase Pathway Report pages (Pathway Figure Optical Character Recognition, )
Genes: CBL, EGFR, RHO

## PMC2374962__F2
Regulation of glycolysis and fatty acid synthesis (Pathway Figure Optical Character Recognition, )
Genes: CPT1A, FASN, SCO2, TIGAR

## PMC2674743__F2
Altered insulin signaling by lipid intermediates (Pathway Figure Optical Character Recognition, )
Genes: AGPAT1, FAS, MTOR

## PMC1856765__F3
Apoptosis of T cells and the control of inflammatory bowel disease: therapeutic implications (Pathway Figure Optical Character Recognition, )
Genes: BAX, BID, FADD, FAS

## PMC1773546__F3
The key proinflammatory pathway induced by enteric pathogens results in nuclear factor kappa B (NFKB) mediated transcription of interleukin 8 (IL-8) (Pathway Figure Optical Character Recognition, )
Genes: ARF6, MYD88, TLR5, TRAF2, TRAF6

## PMC10892344__F6
Schematic diagram generated by IPA of the death receptor signaling pathway with which the DEPs with . FC| ≥ 1 (Pathway Figure Optical Character Recognition, )
Genes: ACIN1, BANF1, FADD, LMNA

## PMC10341943__F3
Role of the Notch pathway in cell-fate decisions in the somite (Pathway Figure Optical Character Recognition, )
Genes: LBX1, PAX3, PECAM1

## PMC115962__F5
IFNG signaling pathway showing the defects in the human fibroblast mutants B3, B9, and B10 (Pathway Figure Optical Character Recognition, )
Genes: IFNG, JAK1, JAK2, STAT1

## PMC3026934__F2
Signaling pathway induced by Dectin-1 (Pathway Figure Optical Character Recognition, )
Genes: BCL10, CARD9, MALT1, SRC, SYK

## PMC2359939__F9
Proposed mechanism for RES induced apoptosis in LNCaP and PC-3 human prostate tumour cells (Pathway Figure Optical Character Recognition, )
Genes: AR, CCND1, ELL

## PMC10966608__F4
EcDNA in drug resistance (Pathway Figure Optical Character Recognition, )
Genes: BRAF, DHFR, EGFR

## PMC2409614__F3
Development of tamoxifen (TAM)-resistant breast cancer and the changing role of oestradiol (E2) in the life and death of ER-positive cancer cells (Pathway Figure Optical Character Recognition, )
Genes: EGFR, FADD, FAS

## PMC2661888__F3
Hypergraph representation of the Boolean model for yeast glucose repression (Pathway Figure Optical Character Recognition, )
Genes: CATIP, GAL, GALT, PCK1

## PMC11257078__F1
Species differences in bile acid synthesis (Pathway Figure Optical Character Recognition, )
Genes: CYP27A1, CYP7A1, CYP8B1

## PMC2653380__F3
Schematic representation of bile acid synthesis by the classical neutral pathway (Pathway Figure Optical Character Recognition, )
Genes: AKR1C4, AMACR, BAAT, CYP27A1, HSD3B7

## PMC10136831__F1
Biosynthesis of prostaglandins (Pathway Figure Optical Character Recognition, )
Genes: MT-CO1, MT-CO2, PGD, PGF

## PMC1905845__F1
Schematic representation showing the plausible signaling events from uPAR integrin complex (Pathway Figure Optical Character Recognition, )
Genes: BAD, FADD, FAS, MTOR, PLG, PTEN

## PMC3045562__F1
Neural pathway for habituation in response to odors (Pathway Figure Optical Character Recognition, )
Genes: AGT, MB, TG

## PMC10779133__F1
Ketogenic and ketolytic pathways in the liver and brain cells (Pathway Figure Optical Character Recognition, )
Genes: ACAT1, BDH1, CS, HMGCL, HMGCS2

## PMC10300995__F4
Influence of altered tumor metabolism on immune cells (Pathway Figure Optical Character Recognition, )
Genes: ARG1, GZMB, SUCNR1

## PMC1952634__F4
Evolving biology and treatment of prostate cancer (Pathway Figure Optical Character Recognition, )
Genes: AR, GRB2, PTEN, SHBG

## PMC2885511__F2
Diagram of PDGF-D cross-talks with other pathways (Pathway Figure Optical Character Recognition, )
Genes: CDH1, MTOR, PDGFD, PLG

## PMC2014644__F2
PGE2-EP receptor signaling pathways (Pathway Figure Optical Character Recognition, )
Genes: CREB1, CTNNB1, EGFR, EGR1, GSK3B

## PMC3135645__F1
Coordinated regulation of p53, target of rapamycin (TOR), and insulin/insulin-like growth factor 1 (IGF-1) pathways (Pathway Figure Optical Character Recognition, )
Genes: IGF1, MDM2, PDK1, PTEN, RHEB

## PMC2634101__F1
Model summarizing some of the pathways described in this review leading to chemotaxis and cell motility (Pathway Figure Optical Character Recognition, )
Genes: CDC42, GC, PTEN

## PMC11036065__F2
Molecular targeted therapies for cutaneous squamous cell carcinoma: recent developments and clinical implications (Pathway Figure Optical Character Recognition, )
Genes: CAT, LRP5, RHEB, TEF

## PMC3131835__F3
Sphingosine 1-phosphate (S1P) generation and ALI-associated single-nucleotide polymorphism (SNPs) in the S1P biosynthetic pathway (Pathway Figure Optical Character Recognition, )
Genes: CD44, S1PR1, S1PR3, TNF

## PMC10532049__F1
Angiogenesis—An Emerging Role in Organ Fibrosis (Pathway Figure Optical Character Recognition, )
Genes: ADAMTS14, ADAMTS3, CCL21, CCR7, SOX18, VEGFC

## PMC2991085__F2
Stress-Activated Cap'n'collar Transcription Factors in Aging and Human Disease (Pathway Figure Optical Character Recognition, )
Genes: BACH1, KEAP1, MAF

## PMC1773942__F1
Flow chart summarising the cholesterol biosynthetic pathway, together with the structures and sites of action of the Tu 2208 and Ro 48-8071 inhibitors employed in this study (Pathway Figure Optical Character Recognition, )
Genes: C5

